GO term: ATPase inhibitor activity
Species: Macaca mulatta
Database: Gene Ontology annotations
Description: Binds to and stops, prevents or reduces an ATP hydrolysis activity.
Identifier: GO:0042030
Synonyms: adenosinetriphosphatase inhibitor
Parent terms: is a molecular function inhibitor activity
Aspect: molecular function
Evidence codes: IBA biological aspect of ancestor; IEA electronic annotation

Genes annotated directly (5):
- ATP5IF1 (ATP synthase inhibitory factor subunit 1): enables, IBA; IEA
- FNIP2 (folliculin interacting protein 2): enables, IBA; IEA
- HDAC6 (histone deacetylase 6): enables, IEA
- PLN (phospholamban): enables, IEA
- TSC1 (TSC complex subunit 1): enables, IEA
